Organism: Homo sapiens
Source: ScType database
Tissue: Hippocampus

Expressed markers (25):
ABCA9 AOAH B4GALT1 BANK1 CD86 CFH CLEC4A1 CSF1R CTSC CYBB DOCK8 F13A1 FCGR2B FYB1 HPGDS IFI203 LYZ2 MRC1 MS4A6C MS4A6D MS4A7 PF4 RUNX1 SLCO2B1 TGFBI

Cell type: Resident Microglia, Hippocampus
